Set: anaphase-promoting complex-dependent proteasomal ubiquitin-dependent protein catabolic process
Species: Homo sapiens
Database: Harmonizome dataset GO Biological Process Annotations
Description: The chemical reactions and pathways resulting in the breakdown of a protein or peptide by hydrolysis of its peptide bonds, initiated by the covalent attachment of ubiquitin, with ubiquitin-protein ligation catalyzed by the anaphase-promoting complex, and mediated by the proteasome. (Gene Ontology, GO_0031145)
Link: http://amigo.geneontology.org/amigo/term/GO:0031145
Set type: biological process
Association: gene-biological process associations from curated gene annotations
Measurement: association by literature curation

Genes (83):
- PSMD9 (proteasome 26S subunit, non-ATPase 9)
- UBE2C (ubiquitin conjugating enzyme E2 C)
- CDC26 (cell division cycle 26)
- PSMD1 (proteasome 26S subunit, non-ATPase 1)
- CDC20 (cell division cycle 20)
- CDC23 (cell division cycle 23)
- PSMD10 (proteasome 26S subunit, non-ATPase 10)
- PSMD14 (proteasome 26S subunit, non-ATPase 14)
- PSME4 (proteasome activator subunit 4)
- PSMB8 (proteasome 20S subunit beta 8)
- PTTG1 (PTTG1 regulator of sister chromatid separation, securin)
- ANAPC10 (anaphase promoting complex subunit 10)
- PSMD4 (proteasome 26S subunit ubiquitin receptor, non-ATPase 4)
- PSMA6 (proteasome 20S subunit alpha 6)
- FZR1 (fizzy and cell division cycle 20 related 1)
- PSMD12 (proteasome 26S subunit, non-ATPase 12)
- PLK1 (polo like kinase 1)
- PSMA2 (proteasome 20S subunit alpha 2)
- AURKB (aurora kinase B)
- PSMC3 (proteasome 26S subunit, ATPase 3)
- PSMB9 (proteasome 20S subunit beta 9)
- PSMD8 (proteasome 26S subunit, non-ATPase 8)
- PSMC4 (proteasome 26S subunit, ATPase 4)
- PSMC5 (proteasome 26S subunit, ATPase 5)
- PSMB7 (proteasome 20S subunit beta 7)
- AURKA (aurora kinase A)
- PSMA8 (proteasome 20S subunit alpha 8)
- MAD2L1 (mitotic arrest deficient 2 like 1)
- PSME1 (proteasome activator subunit 1)
- CDC27 (cell division cycle 27)
- UBB (ubiquitin B)
- PSMC2 (proteasome 26S subunit, ATPase 2)
- SKP2 (S-phase kinase associated protein 2)
- PSMD2 (proteasome 26S subunit ubiquitin receptor, non-ATPase 2)
- PSMC1 (proteasome 26S subunit, ATPase 1)
- PSMB11 (proteasome subunit beta 11)
- ANAPC11 (anaphase promoting complex subunit 11)
- CIT (citron rho-interacting serine/threonine kinase)
- UBA52 (ubiquitin A-52 residue ribosomal protein fusion product 1)
- PSMA4 (proteasome 20S subunit alpha 4)
- PSMA3 (proteasome 20S subunit alpha 3)
- PSMD3 (proteasome 26S subunit, non-ATPase 3)
- CDK1 (cyclin dependent kinase 1)
- CCNB1 (cyclin B1)
- BUB3 (BUB3 mitotic checkpoint protein)
- PSMF1 (proteasome inhibitor subunit 1)
- PSMB1 (proteasome 20S subunit beta 1)
- CDC16 (cell division cycle 16)
- ANAPC4 (anaphase promoting complex subunit 4)
- PSME2 (proteasome activator subunit 2)
- ANAPC1 (anaphase promoting complex subunit 1)
- PSMB10 (proteasome 20S subunit beta 10)
- UBC (ubiquitin C)
- CUL1 (cullin 1)
- PSMD11 (proteasome 26S subunit, non-ATPase 11)
- PSMA1 (proteasome 20S subunit alpha 1)
- FBXO5 (F-box protein 5)
- PSMD5 (proteasome 26S subunit, non-ATPase 5)
- BTRC (beta-transducin repeat containing E3 ubiquitin protein ligase)
- SKP1 (S-phase kinase associated protein 1)
- BUB1B (BUB1 mitotic checkpoint serine/threonine kinase B)
- PSMB4 (proteasome 20S subunit beta 4)
- ANAPC2 (anaphase promoting complex subunit 2)
- PSMD6 (proteasome 26S subunit, non-ATPase 6)
- APC (APC regulator of Wnt signaling pathway)
- PSMD7 (proteasome 26S subunit, non-ATPase 7)
- ANAPC5 (anaphase promoting complex subunit 5)
- UBE2S (ubiquitin conjugating enzyme E2 S)
- PSME3 (proteasome activator subunit 3)
- PSMC6 (proteasome 26S subunit, ATPase 6)
- PSMB3 (proteasome 20S subunit beta 3)
- PSMB2 (proteasome 20S subunit beta 2)
- PSMA5 (proteasome 20S subunit alpha 5)
- RPS27A (ribosomal protein S27a)
- NEK2 (NIMA related kinase 2)
- PSMB5 (proteasome 20S subunit beta 5)
- CDK2 (cyclin dependent kinase 2)
- PSMB6 (proteasome 20S subunit beta 6)
- ANAPC7 (anaphase promoting complex subunit 7)
- PSMA7 (proteasome 20S subunit alpha 7)
- UBE2D1 (ubiquitin conjugating enzyme E2 D1)
- PSMD13 (proteasome 26S subunit, non-ATPase 13)
- UBE2E1 (ubiquitin conjugating enzyme E2 E1)
